Organism: Drosophila melanogaster
Source: FlyEnrichr library GO Biological Process GeneRIF
Set type: genes linked to the term through PubMed papers that mention both

Genes (10):
cuff, XNP, Atf-2, Top2, egg, Gas41, Su(var)205, Smn, eIF2gamma, Myc

Gene list: regulation of heterochromatin assembly (GO:0031445)
